Organism: Caenorhabditis elegans
Source: WormBase phenotype annotations

Genes whose perturbation gives this phenotype (1):
- lin-11 (Protein lin-11): (allele) WBPaper00041660

Phenotype: hermaphrodite mating efficiency eliminated
Hermaphrodites do not produce cross progeny.
Identifier: WBPhenotype:0002044
Parent terms: is a hermaphrodite mating efficiency reduced
